Phenotype: resistance to chemicals: decreased (methylamine) (part 2 of 2)
Species: Saccharomyces cerevisiae S288C
Database: Saccharomyces Genome Database phenotype annotations
Parent terms: is a resistance to chemicals: decreased

Genes whose perturbation gives this phenotype, continued:
- PMR1: null, homozygous diploid, competitive growth, 2-fold or greater sensitivity to methylamine treatment based on a fitness defect (FD) score signific PMID:34127714
- PRS3: null, homozygous diploid, competitive growth, 2-fold or greater sensitivity to methylamine treatment based on a fitness defect (FD) score signific PMID:34127714
- PTK2: null, homozygous diploid, competitive growth, 2-fold or greater sensitivity to methylamine treatment based on a fitness defect (FD) score signific PMID:34127714
- RGL1: null, homozygous diploid, competitive growth, 2-fold or greater sensitivity to methylamine treatment based on a fitness defect (FD) score signific PMID:34127714
- RIM101: null, homozygous diploid, competitive growth, 2-fold or greater sensitivity to methylamine treatment based on a fitness defect (FD) score signific PMID:34127714
- RIM13: null, homozygous diploid, competitive growth, 2-fold or greater sensitivity to methylamine treatment based on a fitness defect (FD) score signific PMID:34127714
- RIM20: null, homozygous diploid, competitive growth, 2-fold or greater sensitivity to methylamine treatment based on a fitness defect (FD) score signific PMID:34127714
- RIM21: null, homozygous diploid, competitive growth, 2-fold or greater sensitivity to methylamine treatment based on a fitness defect (FD) score signific PMID:34127714
- RIM8: null, homozygous diploid, competitive growth, 2-fold or greater sensitivity to methylamine treatment based on a fitness defect (FD) score signific PMID:34127714
- RIM9: null, homozygous diploid, competitive growth, 2-fold or greater sensitivity to methylamine treatment based on a fitness defect (FD) score signific PMID:34127714
- ROM2: null, homozygous diploid, competitive growth, 2-fold or greater sensitivity to methylamine treatment based on a fitness defect (FD) score signific PMID:34127714
- RPL37B: null, homozygous diploid, competitive growth, 2-fold or greater sensitivity to methylamine treatment based on a fitness defect (FD) score signific PMID:34127714
- RPL8A: null, homozygous diploid, competitive growth, 2-fold or greater sensitivity to methylamine treatment based on a fitness defect (FD) score signific PMID:34127714
- RSC1: null, homozygous diploid, competitive growth, 2-fold or greater sensitivity to methylamine treatment based on a fitness defect (FD) score signific PMID:34127714
- RSC2: null, homozygous diploid, competitive growth, 2-fold or greater sensitivity to methylamine treatment based on a fitness defect (FD) score signific PMID:34127714
- RSM28: null, homozygous diploid, competitive growth, 2-fold or greater sensitivity to methylamine treatment based on a fitness defect (FD) score signific PMID:34127714
- RTF1: null, homozygous diploid, competitive growth, 2-fold or greater sensitivity to methylamine treatment based on a fitness defect (FD) score signific PMID:34127714
- RTT103: null, homozygous diploid, competitive growth, 2-fold or greater sensitivity to methylamine treatment based on a fitness defect (FD) score signific PMID:34127714
- RTT107: null, homozygous diploid, competitive growth, 2-fold or greater sensitivity to methylamine treatment based on a fitness defect (FD) score signific PMID:34127714
- SAC7 (GTPase-activating protein SAC7): null, homozygous diploid, competitive growth, 2-fold or greater sensitivity to methylamine treatment based on a fitness defect (FD) score signific PMID:34127714
- SDC1 (Sdc1p): null, homozygous diploid, competitive growth, 2-fold or greater sensitivity to methylamine treatment based on a fitness defect (FD) score signific PMID:34127714
- SET5: null, homozygous diploid, competitive growth, 2-fold or greater sensitivity to methylamine treatment based on a fitness defect (FD) score signific PMID:34127714
- SGF29: null, homozygous diploid, competitive growth, 2-fold or greater sensitivity to methylamine treatment based on a fitness defect (FD) score signific PMID:34127714
- SKT5: null, homozygous diploid, competitive growth, 2-fold or greater sensitivity to methylamine treatment based on a fitness defect (FD) score signific PMID:34127714
- SKY1: null, homozygous diploid, competitive growth, 2-fold or greater sensitivity to methylamine treatment based on a fitness defect (FD) score signific PMID:34127714
- SLA1: null, homozygous diploid, competitive growth, 2-fold or greater sensitivity to methylamine treatment based on a fitness defect (FD) score signific PMID:34127714
- SLI15: null, homozygous diploid, competitive growth, 2-fold or greater sensitivity to methylamine treatment based on a fitness defect (FD) score signific PMID:34127714
- SLM5: null, homozygous diploid, competitive growth, 2-fold or greater sensitivity to methylamine treatment based on a fitness defect (FD) score signific PMID:34127714
- SLT2: null, homozygous diploid, competitive growth, 2-fold or greater sensitivity to methylamine treatment based on a fitness defect (FD) score signific PMID:34127714
- SNF1: null, homozygous diploid, competitive growth, 2-fold or greater sensitivity to methylamine treatment based on a fitness defect (FD) score signific PMID:34127714
- SNF2: null, homozygous diploid, competitive growth, 2-fold or greater sensitivity to methylamine treatment based on a fitness defect (FD) score signific PMID:34127714
- SNF5: null, homozygous diploid, competitive growth, 2-fold or greater sensitivity to methylamine treatment based on a fitness defect (FD) score signific PMID:34127714
- SNF6 (Snf6p): null, homozygous diploid, competitive growth, 2-fold or greater sensitivity to methylamine treatment based on a fitness defect (FD) score signific PMID:34127714
- SOD1: null, homozygous diploid, competitive growth, 2-fold or greater sensitivity to methylamine treatment based on a fitness defect (FD) score signific PMID:34127714
- SPA2: null, homozygous diploid, competitive growth, 2-fold or greater sensitivity to methylamine treatment based on a fitness defect (FD) score signific PMID:34127714
- SPF1: null, homozygous diploid, competitive growth, 2-fold or greater sensitivity to methylamine treatment based on a fitness defect (FD) score signific PMID:34127714
- SSD1: null, homozygous diploid, competitive growth, 2-fold or greater sensitivity to methylamine treatment based on a fitness defect (FD) score signific PMID:34127714
- STP1: null, homozygous diploid, competitive growth, 2-fold or greater sensitivity to methylamine treatment based on a fitness defect (FD) score signific PMID:34127714
- STP22: null, homozygous diploid, competitive growth, 2-fold or greater sensitivity to methylamine treatment based on a fitness defect (FD) score signific PMID:34127714
- SUE1: null, homozygous diploid, competitive growth, 2-fold or greater sensitivity to methylamine treatment based on a fitness defect (FD) score signific PMID:34127714
- SWA2: null, homozygous diploid, competitive growth, 2-fold or greater sensitivity to methylamine treatment based on a fitness defect (FD) score signific PMID:34127714
- SWC3 (Swc3p): null, homozygous diploid, competitive growth, 2-fold or greater sensitivity to methylamine treatment based on a fitness defect (FD) score signific PMID:34127714
- SWC5: null, homozygous diploid, competitive growth, 2-fold or greater sensitivity to methylamine treatment based on a fitness defect (FD) score signific PMID:34127714
- SWD3: null, homozygous diploid, competitive growth, 2-fold or greater sensitivity to methylamine treatment based on a fitness defect (FD) score signific PMID:34127714
- SWR1: null, homozygous diploid, competitive growth, 2-fold or greater sensitivity to methylamine treatment based on a fitness defect (FD) score signific PMID:34127714
- TAT1: null, homozygous diploid, competitive growth, 2-fold or greater sensitivity to methylamine treatment based on a fitness defect (FD) score signific PMID:34127714
- THO2 (Tho2p): null, homozygous diploid, competitive growth, 2-fold or greater sensitivity to methylamine treatment based on a fitness defect (FD) score signific PMID:34127714
- THR1: null, homozygous diploid, competitive growth, 2-fold or greater sensitivity to methylamine treatment based on a fitness defect (FD) score signific PMID:34127714
- TLG2: null, homozygous diploid, competitive growth, 2-fold or greater sensitivity to methylamine treatment based on a fitness defect (FD) score signific PMID:34127714
- TOM5: null, homozygous diploid, competitive growth, 2-fold or greater sensitivity to methylamine treatment based on a fitness defect (FD) score signific PMID:34127714
- TPS1: null, homozygous diploid, competitive growth, 2-fold or greater sensitivity to methylamine treatment based on a fitness defect (FD) score signific PMID:34127714
- TRS85: null, homozygous diploid, competitive growth, 2-fold or greater sensitivity to methylamine treatment based on a fitness defect (FD) score signific PMID:34127714
- TUP1: null, homozygous diploid, competitive growth, 2-fold or greater sensitivity to methylamine treatment based on a fitness defect (FD) score signific PMID:34127714
- TVP38: null, homozygous diploid, competitive growth, 2-fold or greater sensitivity to methylamine treatment based on a fitness defect (FD) score signific PMID:34127714
- UBP13: null, homozygous diploid, competitive growth, 2-fold or greater sensitivity to methylamine treatment based on a fitness defect (FD) score signific PMID:34127714
- UBP15: null, homozygous diploid, competitive growth, 2-fold or greater sensitivity to methylamine treatment based on a fitness defect (FD) score signific PMID:34127714
- UGA2: null, homozygous diploid, competitive growth, 2-fold or greater sensitivity to methylamine treatment based on a fitness defect (FD) score signific PMID:34127714
- URE2: null, homozygous diploid, competitive growth, 2-fold or greater sensitivity to methylamine treatment based on a fitness defect (FD) score signific PMID:34127714
- UTH1: null, homozygous diploid, competitive growth, 2-fold or greater sensitivity to methylamine treatment based on a fitness defect (FD) score signific PMID:34127714
- VAC14: null, homozygous diploid, competitive growth, 2-fold or greater sensitivity to methylamine treatment based on a fitness defect (FD) score signific PMID:34127714
- VAM3: null, homozygous diploid, competitive growth, 2-fold or greater sensitivity to methylamine treatment based on a fitness defect (FD) score signific PMID:34127714
- VAM7: null, homozygous diploid, competitive growth, 2-fold or greater sensitivity to methylamine treatment based on a fitness defect (FD) score signific PMID:34127714
- VID24: null, homozygous diploid, competitive growth, 2-fold or greater sensitivity to methylamine treatment based on a fitness defect (FD) score signific PMID:34127714
- VMA2: null, homozygous diploid, competitive growth, 2-fold or greater sensitivity to methylamine treatment based on a fitness defect (FD) score signific PMID:34127714
- VMA4 (H(+)-transporting V1 sector ATPase subunit E): null, homozygous diploid, competitive growth, 2-fold or greater sensitivity to methylamine treatment based on a fitness defect (FD) score signific PMID:34127714
- VOA1: null, homozygous diploid, competitive growth, 2-fold or greater sensitivity to methylamine treatment based on a fitness defect (FD) score signific PMID:34127714
- VPS16: null, homozygous diploid, competitive growth, 2-fold or greater sensitivity to methylamine treatment based on a fitness defect (FD) score signific PMID:34127714
- VPS33: null, homozygous diploid, competitive growth, 2-fold or greater sensitivity to methylamine treatment based on a fitness defect (FD) score signific PMID:34127714
- VPS41: null, homozygous diploid, competitive growth, 2-fold or greater sensitivity to methylamine treatment based on a fitness defect (FD) score signific PMID:34127714
- VPS71: null, homozygous diploid, competitive growth, 2-fold or greater sensitivity to methylamine treatment based on a fitness defect (FD) score signific PMID:34127714
- VRP1: null, homozygous diploid, competitive growth, 2-fold or greater sensitivity to methylamine treatment based on a fitness defect (FD) score signific PMID:34127714
- YAF9: null, homozygous diploid, competitive growth, 2-fold or greater sensitivity to methylamine treatment based on a fitness defect (FD) score signific PMID:34127714
- YBL062W: null, homozygous diploid, competitive growth, 2-fold or greater sensitivity to methylamine treatment based on a fitness defect (FD) score signific PMID:34127714
- YBR174C: null, homozygous diploid, competitive growth, 2-fold or greater sensitivity to methylamine treatment based on a fitness defect (FD) score signific PMID:34127714
- YDL012C (uncharacterized protein): null, homozygous diploid, competitive growth, 2-fold or greater sensitivity to methylamine treatment based on a fitness defect (FD) score signific PMID:34127714
- YDL050C: null, homozygous diploid, competitive growth, 2-fold or greater sensitivity to methylamine treatment based on a fitness defect (FD) score signific PMID:34127714
- YDL172C: null, homozygous diploid, competitive growth, 2-fold or greater sensitivity to methylamine treatment based on a fitness defect (FD) score signific PMID:34127714
- YDR269C: null, homozygous diploid, competitive growth, 2-fold or greater sensitivity to methylamine treatment based on a fitness defect (FD) score signific PMID:34127714
- YDR271C: null, homozygous diploid, competitive growth, 2-fold or greater sensitivity to methylamine treatment based on a fitness defect (FD) score signific PMID:34127714
- YER068C-A: null, homozygous diploid, competitive growth, 2-fold or greater sensitivity to methylamine treatment based on a fitness defect (FD) score signific PMID:34127714
- YGR122W: null, homozygous diploid, competitive growth, 2-fold or greater sensitivity to methylamine treatment based on a fitness defect (FD) score signific PMID:34127714
- YJL175W: null, homozygous diploid, competitive growth, 2-fold or greater sensitivity to methylamine treatment based on a fitness defect (FD) score signific PMID:34127714
- YKL136W: null, homozygous diploid, competitive growth, 2-fold or greater sensitivity to methylamine treatment based on a fitness defect (FD) score signific PMID:34127714
- YLR111W: null, homozygous diploid, competitive growth, 2-fold or greater sensitivity to methylamine treatment based on a fitness defect (FD) score signific PMID:34127714
- YLR169W: null, homozygous diploid, competitive growth, 2-fold or greater sensitivity to methylamine treatment based on a fitness defect (FD) score signific PMID:34127714
- YLR171W: null, homozygous diploid, competitive growth, 2-fold or greater sensitivity to methylamine treatment based on a fitness defect (FD) score signific PMID:34127714
- YML122C: null, homozygous diploid, competitive growth, 2-fold or greater sensitivity to methylamine treatment based on a fitness defect (FD) score signific PMID:34127714
- YNL089C: null, homozygous diploid, competitive growth, 2-fold or greater sensitivity to methylamine treatment based on a fitness defect (FD) score signific PMID:34127714
- YOR008C-A: null, homozygous diploid, competitive growth, 2-fold or greater sensitivity to methylamine treatment based on a fitness defect (FD) score signific PMID:34127714
- YOR331C: null, homozygous diploid, competitive growth, 2-fold or greater sensitivity to methylamine treatment based on a fitness defect (FD) score signific PMID:34127714
- YOR333C: null, homozygous diploid, competitive growth, 2-fold or greater sensitivity to methylamine treatment based on a fitness defect (FD) score signific PMID:34127714
- YPR123C: null, homozygous diploid, competitive growth, 2-fold or greater sensitivity to methylamine treatment based on a fitness defect (FD) score signific PMID:34127714
- YPT7: null, homozygous diploid, competitive growth, 2-fold or greater sensitivity to methylamine treatment based on a fitness defect (FD) score signific PMID:34127714
